# SLC25A6

Organism: Homo sapiens
Source: Enrichr library BioPlex 2017
Set type: proteins that physically interact with the named protein or belong to its complex
Resource: http://bioplex.hms.harvard.edu/

Genes (19):
- PDCD1 (programmed cell death 1)
- SLC9D1 (solute carrier family 9 member D1)
- CNDP1 (carnosine dipeptidase 1)
- FAM131B (family with sequence similarity 131 member B)
- VSIG4 (V-set and immunoglobulin domain containing 4)
- ERGIC3 (ERGIC and golgi 3)
- PMEL (premelanosome protein)
- CHRM4 (cholinergic receptor muscarinic 4)
- THBS3 (thrombospondin 3)
- SPACA1 (sperm acrosome associated 1)
- ISLR (immunoglobulin superfamily containing leucine rich repeat)
- GAA (alpha glucosidase)
- DKK3 (dickkopf Wnt signaling pathway inhibitor 3)
- CLEC2D (C-type lectin domain family 2 member D)
- CD79B (CD79b molecule)
- LRP1 (LDL receptor related protein 1)
- FAM187B (family with sequence similarity 187 member B)
- TOMM22 (translocase of outer mitochondrial membrane 22)
- GLMP (glycosylated lysosomal membrane protein)
